ZNF264 (zinc finger protein 264)
Homo sapiens, ChEA3 tissue library, colon

Content: genes co-expressed with the factor in samples of this tissue

Co-expressed genes (300):
MPV17L, AGO3, ZNF506, SFT2D2, LRCH3, HELB, ZNF347, ZNF8, USP33, RPS6KA5, LRIG2, GABPB2, ADAMTSL3, ZFP14, SBF2, ZBTB37, CSPG4P12, GPR82, ZNF70, TMEM212, MAB21L3, SLC60A2, ZNF26, ZNF793, KIAA1328,
ZNF283, ZNF527, ASTN2, CCDC125, MLANA, METTL21A, MDM4, PPIP5K2, ZNF766, FSIP2, FBXL20, XPNPEP3, SMAD2, CFAP54, YIPF4, KPNA5, INTS6, ATP6V0A2, ZNF713, RP11-307A17.2, ZBTB8A, ODF2L, AC004813.1, ZNF850, ZNF554,
ZNF562, ZNF788P, RP11-10O17.1, TYW5, ZNF765, WDR31, CA5A, ZNF549, IRGQ, CFLAR, GTF2IRD2, ZNF383, ZNF665, HYPK, C15orf40, SLC35E3, TSPAN10, MTO1, FRK, KCNB1, ASB3, MAPKAPK5, TRIM72, ATXN3, P2RX5-TAX1BP3,
ZNF431, TMEM182, TMEM45A, RNF115, ZNF101, WDPCP, ZNF891, GRAMD4P3, HTN3, C5AR2, EYS, XKR4, SRGAP1, HOOK3, RP11-586D19.1, CNKSR3, PEAK1, ZSCAN30, TBC1D32, NEDD4, ZNF483, ATP9B, TFDP2, ZNF445, TMEM192,
FAM228B, RP11-570L14.1, RP11-124D2.7, PIK3C3, ARIH1, PGBD4, RP11-47I22.4, MYLK3, TAF8, CTD-2521M24.4, PCDHGA6, ZNF426, CYSLTR1, SCAND2P, ZBTB8B, ZNF791, ARL10, ZNF169, AC110926.4, GPALPP1, RP11-536C10.3, KCNC4, SAG, ZNF621, CTC-281F24.3,
ZNF677, ZNF605, USP49, ZNF585B, LRRC57, VPS53, AS3MT, IGHVII-30-43, GK5, SLC25A16, CLN5, OLA1P3, AAK1, MORC4, SMG1, CRX, ZNF419, NPHP3, ZNF382, PIAS2, KYNU, N4BP2L2, RP11-124L9.2, USP8, ATM,
RPP14, TRIM56, RAD51D, NRDE2, SZT2, AL023806.1, CYP20A1, HERC4, ZNF675, STK3, RPAP2, ICA1L, MIPOL1, TTC7B, HEMK1, BLOC1S6, ZNF470, ST3GAL2, S100PBP, ALG10B, ZNF667, ZNF814, CFAP74, WTIP, NPFFR1,
ZNF726, SOD2, RILPL2, SLC36A2, FTO, CEACAM22P, SLC16A7, PLEKHA5, KAT7, AC156455.2, CYP3A43, ZC3H6, INTU, PGM5P2, SCAI, PDP2, AC017081.1, AC017081.3, AL354828.1, KCNJ6, ZNF320, ZNF66, CCDC122, SSTR2, AL136097.1,
CFAP97D1, GOLGA8R, YWHAQP5, PUS7L, ZNF490, CHST6, ZNF780B, STK33, CATSPER2, RIMS2, FAM221A, FRRS1L, ORC4, DNAJC10, RICTOR, TRMT9B, SHISA9, DENND2C, LRP2BP, HNRNPA1P54, RAB21, DMAC2L, LIN28A, DPY19L3, AC073065.3,
GMEB1, CYB5R5, MORN3, POLK, ZNF670-ZNF695, KCNG4, GEMIN6, ZNF611, FAM227A, DPY19L2P2, PDE4DIP, SHPRH, ZDHHC15, FAM241A, SLC26A8, C2orf81, ANKLE2, ZNF486, PCDHGB8P, NUGGC, TBC1D8B, DNAAF1, RILPL1, DNAL1, KLRD1,
PDE6A, ATXN2, PCDHGA8, RBSN, RNF125, AC109486.1, NME7, STAC2, CACNG8, PTGR2, ABCA13, ZNF225, E2F3P2, C4orf36, FAM153CP, POU5F2, AF111168.1, FUT8, AC009060.1, C8orf34, TMEM116, SV2B, ZNF844, SEPTIN7P2, AL354822.1,
ZNF544, RP4-701O16.5, TMEM106B, HERC2P8, CCDC150, ADGRD2, ACOT11, SLC4A5, ARID1B, NANOG, TRIM41, ALPK1, ZNF19, RP11-111M22.2, UBN2, USF3, ORAI2, ICE2, SVOP, ZNF7, MRTFB, NEK5, CEP135, MCF2L2, LCLAT1
